Organism: Macaca mulatta
Source: Gene Ontology annotations
Aspect: molecular function
Evidence codes: IEA electronic annotation

Genes annotated directly (3):
- ADH5: enables, IEA
- ADH1B: enables, IEA
- ADH1A2: enables, IEA

GO term: ethanol dehydrogenase (NAD+) activity
Catalysis of the reaction: ethanol + NAD+ = acetaldehyde + NADH + H+.
Identifier: GO:0120542
Parent terms: is a alcohol dehydrogenase (NAD+) activity
